Congenital Hypothyroidism
Homo sapiens, Comparative Toxicogenomics Database

Identifier: MESH:D003409

Marker or mechanism genes (4):
- IGSF1 (immunoglobulin superfamily member 1): PMID 23143598
- TPO (thyroid peroxidase): PMID 12564727, 14751036, 16187919, 17381485
- DUOX2 (dual oxidase 2): PMID 16134168, 16322276
- TSHR (thyroid stimulating hormone receptor): PMID 12629076
